Gene set: regulation of axon extension (GO:0030516)
Species: Danio rerio
Database: FishEnrichr library GO Biological Process GeneRIF
Set type: genes linked to the term through PubMed papers that mention both

Genes (10):
appa cntn2 erbb3a kif1b lama1 ldb1b met ogg1 olfml1 trpc1
